fkbp51
Homo sapiens, Harmonizome dataset GeneRIF Biological Term Annotations

Set type: biological term
Association: gene-biological term associations from literature-supported statements describing functions of genes
Measurement: association by literature curation

Genes (10):
AR, FKBP4, FKBP5, HSP90AA1, MAPT, MIR100, MIR99A, NR3C1, PGR, PPID
